Organism: Homo sapiens
Source: Harmonizome dataset DrugBank Drug Targets
Set type: drug
Association: protein-drug associations by manual literature curation
Measurement: association by literature curation

Genes (8):
- AQP1 (aquaporin 1 (Colton blood group))
- CA1 (carbonic anhydrase 1)
- CA14 (carbonic anhydrase 14)
- CA2 (carbonic anhydrase 2)
- CA3 (carbonic anhydrase 3)
- CA4 (carbonic anhydrase 4)
- CA7 (carbonic anhydrase 7)
- SLC22A6 (solute carrier family 22 member 6)

Gene set: Acetazolamide
A thiadiazole that has formula C4H6N4O3S2. (Chemical Entities of Biological Interest Ontology, CHEBI_27690)
Link: http://www.drugbank.ca/drugs/DB00819
